Organism: Mus musculus
Source: MSigDB 2026.2.Mm, Mammalian Phenotype Ontology

Members (52):
Fut8, Fstl1, Ada, Gfi1b, Tlr4, Pamr1, Fnip1, Cftr, Itgb6, Hycc1, Tpsg1, Pald1, Cngb3, Sftpa1, Ednra, Abcg5, Tyk2, Sftpb, Atp7a, Ltbp4, Rora, Setd7, Kl, Plppr5, P2ry14,
Tnfrsf1b, Git2, Zscan10, Smpd3, Ap4e1, Clock, Selenon, Ltbp3, Adamts2, Rab38, Mfap4, Gtf2ird1, Pias1, Aqp5, Apoe, Dcaf8, Fam120c, Zim1, Lepr, Fbn1, Btbd7, Prkab1, Trex1, Adamts7, Cby1,
Cav1, Fat3

Gene set: MP_ABNORMAL_LUNG_COMPLIANCE
anomaly in the ability of the lung to distend in response to pressure without disruption, usually expressed as the unit volume of change in the lung per unit of pressure
Exact source: MP:0002333
